Curated Gene Ontology annotations of one organism
Evidence codes: ISS sequence or structural similarity

mitochondrial inner membrane (cellular component, GO:0005743)
- mt:Cyt-b (Cytochrome b): located in, ISS

Organism: Paraspadella gotoi
